Inability to puff cheeks
Homo sapiens, Human Phenotype Ontology gene annotations

Reduced ability to inflate the cheeks by blowing air into them while keeping the lips closed.

Identifier: HP:6001102
Parent terms: is a Weakness of facial musculature

Genes with this phenotype in their diseases (1):
- FRG1 (FSHD region gene 1): facioscapulohumeral muscular dystrophy 1 (OMIM:158900)
